# ureterolithiasis

Organism: Homo sapiens
Source: Harmonizome dataset DISEASES Text-mining Gene-Disease Association Evidence Scores
Set type: disease
Association: gene-disease associations from automated text-mining of biomedical literature
Measurement: association by text-mining

Genes (18):
- ADRA1A (adrenoceptor alpha 1A)
- SLC12A3 (solute carrier family 12 member 3)
- AKAP5 (A-kinase anchoring protein 5)
- FAM131C (family with sequence similarity 131 member C)
- ADRA1B (adrenoceptor alpha 1B)
- APBB1 (amyloid beta precursor protein binding family B member 1)
- CHRM3 (cholinergic receptor muscarinic 3)
- APRT (adenine phosphoribosyltransferase)
- ADRA1D (adrenoceptor alpha 1D)
- AGXT (alanine--glyoxylate aminotransferase)
- RRM1 (ribonucleotide reductase catalytic subunit M1)
- TRIM37 (tripartite motif containing 37)
- G6PC1 (glucose-6-phosphatase catalytic subunit 1)
- TRPV1 (transient receptor potential cation channel subfamily V member 1)
- CRP (C-reactive protein)
- PTHLH (parathyroid hormone like hormone)
- PTH (parathyroid hormone)
- B2M (beta-2-microglobulin)
